Organism: Aspergillus nidulans FGSC A4
Source: Gene Ontology annotations
Aspect: biological process
Evidence codes: IMP mutant phenotype

Genes annotated directly (1):
- napA: acts upstream of or within, IMP PMID:23154967

GO term: emericellin biosynthetic process
The chemical reactions and pathways resulting in the formation of emericellin.
Identifier: GO:1900766
Synonyms: emericellin anabolism; emericellin biosynthesis; emericellin formation; emericellin synthesis
Parent terms: is a secondary metabolite biosynthetic process; is a phenol-containing compound biosynthetic process; is a ether biosynthetic process; is a xanthone-containing compound biosynthetic process
